Gene set: Early-onset Lafora body disease ORPHA:324290
Species: Homo sapiens
Database: Enrichr library Orphanet Augmented 2021
Set type: genes associated with a disease
Resource: http://www.orphadata.org/

Genes (101):
- ABTB1 (ankyrin repeat and BTB domain containing 1)
- AGAP2 (ArfGAP with GTPase domain, ankyrin repeat and PH domain 2)
- AKT3 (AKT serine/threonine kinase 3)
- AMPD3 (adenosine monophosphate deaminase 3)
- ANTXR2 (ANTXR cell adhesion molecule 2)
- APBB1IP (amyloid beta precursor protein binding family B member 1 interacting protein)
- ARHGEF2 (Rho/Rac guanine nucleotide exchange factor 2)
- ARHGEF6 (Rac/Cdc42 guanine nucleotide exchange factor 6)
- ARL4C (ARF like GTPase 4C)
- CAMK4 (calcium/calmodulin dependent protein kinase IV)
- CASP1 (caspase 1)
- CDC42EP3 (CDC42 effector protein 3)
- CDKN2D (cyclin dependent kinase inhibitor 2D)
- CELF2 (CUGBP Elav-like family member 2)
- CERKL (CERK like autophagy regulator)
- CHST11 (carbohydrate sulfotransferase 11)
- CHST2 (carbohydrate sulfotransferase 2)
- CLIP4 (CAP-Gly domain containing linker protein family member 4)
- CSGALNACT2 (chondroitin sulfate N-acetylgalactosaminyltransferase 2)
- CYLD (CYLD lysine 63 deubiquitinase)
- DENND3 (DENN domain containing 3)
- DISC1 (DISC1 scaffold protein)
- DOCK10 (dedicator of cytokinesis 10)
- DPYD (dihydropyrimidine dehydrogenase)
- EVI2A (ecotropic viral integration site 2A)
- EVI2B (ecotropic viral integration site 2B)
- FLI1 (Fli-1 proto-oncogene, ETS transcription factor)
- FMNL1 (formin like 1)
- GIT2 (GIT ArfGAP 2)
- GLIPR1 (GLI pathogenesis related 1)
- GLIPR2 (GLI pathogenesis related 2)
- GNG2 (G protein subunit gamma 2)
- GPR68 (G protein-coupled receptor 68)
- HECA (HECA ribonucleoprotein granule regulator)
- HIVEP2 (HIVEP zinc finger 2)
- HIVEP3 (HIVEP zinc finger 3)
- IDS (iduronate 2-sulfatase)
- IFFO1 (intermediate filament family orphan 1)
- IFI16 (interferon gamma inducible protein 16)
- IL1B (interleukin 1 beta)
- IL7R (interleukin 7 receptor)
- INSYN2B (inhibitory synaptic factor family member 2B)
- ITGA4 (integrin subunit alpha 4)
- JAZF1 (JAZF zinc finger 1)
- KCNA3 (potassium voltage-gated channel subfamily A member 3)
- KCNAB2 (potassium voltage-gated channel subfamily A regulatory beta subunit 2)
- KLF2 (KLF transcription factor 2)
- LIX1L (limb and CNS expressed 1 like)
- LPXN (leupaxin)
- LRRC8C (leucine rich repeat containing 8 VRAC subunit C)
- LYST (lysosomal trafficking regulator)
- MAP7D1 (MAP7 domain containing 1)
- MLC1 (modulator of VRAC current 1)
- MOB3A (MOB kinase activator 3A)
- NLRP1 (NLR family pyrin domain containing 1)
- NLRP3 (NLR family pyrin domain containing 3)
- NTNG2 (netrin G2)
- PAG1 (phosphoprotein membrane anchor with glycosphingolipid microdomains 1)
- PDE4B (phosphodiesterase 4B)
- PLCL2 (phospholipase C like 2)
- PLEKHM1 (pleckstrin homology and RUN domain containing M1)
- PLEKHO1 (pleckstrin homology domain containing O1)
- POU2F2 (POU class 2 homeobox 2)
- PPP1R18 (protein phosphatase 1 regulatory subunit 18)
- PRDM8 (PR/SET domain 8)
- PRR5L (proline rich 5 like)
- PTGER2 (prostaglandin E receptor 2)
- PTPRE (protein tyrosine phosphatase receptor type E)
- PXK (PX domain containing serine/threonine kinase like)
- RAB33A (RAB33A, member RAS oncogene family)
- RASA3 (RAS p21 protein activator 3)
- RASSF2 (Ras association domain family member 2)
- RFTN1 (raftlin, lipid raft linker 1)
- RGCC (regulator of cell cycle)
- RIN3 (Ras and Rab interactor 3)
- RTP5 (receptor transporter protein 5 (putative))
- RUNX2 (RUNX family transcription factor 2)
- S1PR1 (sphingosine-1-phosphate receptor 1)
- SAMD9L (sterile alpha motif domain containing 9 like)
- SATB1 (SATB homeobox 1)
- SELPLG (selectin P ligand)
- SH3KBP1 (SH3 domain containing kinase binding protein 1)
- SLC12A6 (solute carrier family 12 member 6)
- SLC9A9 (solute carrier family 9 member A9)
- SMAP2 (small ArfGAP2)
- SRGN (serglycin)
- STAT4 (signal transducer and activator of transcription 4)
- SUN2 (Sad1 and UNC84 domain containing 2)
- SYNE1 (spectrin repeat containing nuclear envelope protein 1)
- SYNE3 (spectrin repeat containing nuclear envelope family member 3)
- SYT11 (synaptotagmin 11)
- TAGAP (T cell activation RhoGTPase activating protein)
- TMEM71 (transmembrane protein 71)
- TNFSF12 (TNF superfamily member 12)
- TRAF1 (TNF receptor associated factor 1)
- VIM (vimentin)
- VSIR (V-set immunoregulatory receptor)
- WIPF1 (WAS/WASL interacting protein family member 1)
- ZBTB18 (zinc finger and BTB domain containing 18)
- ZEB1 (zinc finger E-box binding homeobox 1)
- ZEB2 (zinc finger E-box binding homeobox 2)
